Organism: Gallus gallus
Source: Gene Ontology annotations
Aspect: biological process
Evidence codes: IEA electronic annotation; ISS sequence or structural similarity

Genes annotated directly (1):
- INHBA (inhibin beta A subunit): involved in, IEA; ISS

Genes annotated directly: involved in, IEA (13):
- ETS1 (v-ets avian erythroblastosis virus E26 oncogene homolog 1)
- KDM1A (lysine demethylase 1A)
- HMGB2 (high mobility group box 2)
- NCKAP1L (NCK associated protein 1 like)
- MED1 (mediator complex subunit 1)
- ABCB10 (ATP binding cassette subfamily B member 10)
- FAM210B (family with sequence similarity 210 member B)
- STAT1 (signal transducer and activator of transcription 1)
- BRD1 (bromodomain containing 1)
- STAT3 (signal transducer and activator of transcription 3)
- MAPK14 (mitogen-activated protein kinase 14)
- ACVR1B (activin A receptor type 1B)
- PRKDC (protein kinase, DNA-activated, catalytic polypeptide)

GO term: positive regulation of erythrocyte differentiation
Any process that activates or increases the frequency, rate or extent of erythrocyte differentiation.
Identifier: GO:0045648
Synonyms: positive regulation of RBC differentiation; positive regulation of red blood cell differentiation; up regulation of erythrocyte differentiation; up-regulation of erythrocyte differentiation; upregulation of erythrocyte differentiation
Parent terms: is a positive regulation of myeloid cell differentiation; is a regulation of erythrocyte differentiation
Regulates: positively regulates erythrocyte differentiation
